Organism: Mus musculus
Source: Mouse Genome Informatics, Mammalian Phenotype annotations of single-gene genotypes

Genes whose perturbation gives this phenotype (2):
- Fgf10 (fibroblast growth factor 10): Fgf10<tm1Ska>/Fgf10<tm1Ska> PMID:9916808; Fgf10<tm1.1(cre/ERT2)Sbel>/Fgf10<tm1.1(cre/ERT2)Sbel> PMID:22719891
- Rdh10 (retinol dehydrogenase 10 (all-trans)): Rdh10<trex>/Rdh10<trex> PMID:17473173

Phenotype: absent lung buds
absence of the blunt end of the respiratory diverticulum which normally grows ventrally out of the proximal end of the foregut, then extends caudally and divides into two, forming the origins of the bronchial tree
Identifier: MP:0010907
Synonyms: absent primary lung buds; absent tracheal buds; lung bud agenesis
Parent terms: is a abnormal lung bud morphology
